H3-3A (Homo sapiens): relations recorded in curated interaction databases (part 1 of 2)

H3-3A interacts with AAR2 (BioGRID) [PMID 28515276]; ABRAXAS1 (BioGRID) [PMID 36089195]; ACTG1 (BioGRID) [PMID 23160995]; ACTL6A (BioGRID) [PMID 36089195]; ADNP (BioGRID) [PMID 36089195]; ADNP2 (BioGRID) [PMID 36089195]; AFF4 (BioGRID) [PMID 36089195]; AHCTF1 (BioGRID) [PMID 36089195]; AMELX (BIND) [PMID 15669143]; ANAPC7 (BioGRID) [PMID 36089195]; ANLN (BioGRID) [PMID 36089195]; AP4M1 (IntAct/BioGRID) [PMID 26496610]; AR (BIND/BioGRID) [PMID 15669143, 32814769]; ARHGAP11A (BioGRID) [PMID 36089195]; ARHGAP4 (BIND) [PMID 15669143]; ARHGEF5 (BioGRID) [PMID 36089195]; ARID2 (BioGRID) [PMID 36089195]; ARID3A (BioGRID) [PMID 36089195]; ARID3B (BioGRID) [PMID 36089195]; ARID4B (BioGRID) [PMID 36089195]; ARRB1 (IntAct/BioGRID) [PMID 17620599]; ASB16 (BioGRID) [PMID 24337577]; ASB2 (BioGRID) [PMID 24337577]; ASB9 (BioGRID) [PMID 24337577]; ASF1A (BIND/IntAct/DIP/BioGRID/HPRD) [PMID 14718166, 15664198, 18971269, 20504901, 23075851, 23828041 and 5 more].
H3-3A interacts with ASF1B (BIND/IntAct/DIP/BioGRID/HPRD) [PMID 14718166, 15664198, 20504901, 20651253, 23075851, 24209620 and 4 more]; ASH1L (BioGRID) [PMID 17403666]; ASH2L (IntAct) [PMID 19556245]; ASXL2 (BioGRID) [PMID 36089195]; ATAD2 (BioGRID) [PMID 36089195]; ATAD2B (BioGRID) [PMID 36089195]; ATAD5 (BioGRID) [PMID 36089195]; ATF1 (BioGRID) [PMID 25192599]; ATP6AP1 (BIND) [PMID 15669143]; ATRX (IntAct/BioGRID) [PMID 20110566, 20211137, 20504901, 20651253, 24530302, 24981860 and 4 more]; AURKB (BioGRID) [PMID 36089195]; BARD1 (BioGRID) [PMID 36089195]; BAZ1A (BioGRID) [PMID 36089195]; BAZ1B (BioGRID) [PMID 36089195]; BAZ2A (BioGRID) [PMID 36089195]; BBC3 (BioGRID) [PMID 27626385]; BBX (BioGRID) [PMID 36089195]; BCCIP (BioGRID) [PMID 36089195]; BCL7C (BioGRID) [PMID 36089195]; BCOR (BioGRID) [PMID 36089195]; BCORL1 (BioGRID) [PMID 36089195]; BIRC3 (BioGRID) [PMID 30948266]; BIRC5 (BioGRID) [PMID 36089195]; BIVM-ERCC5 (BioGRID) [PMID 36089195]; BLM (BioGRID) [PMID 36089195].
H3-3A interacts with BMP15 (BIND) [PMID 15669143]; BOD1L1 (BioGRID) [PMID 36089195]; BPIFB4 (BIND) [PMID 15616580]; BPTF (IntAct/BioGRID/HPRD) [PMID 16728976, 16728978, 20953165, 21596426, 36089195]; BRCA1 (BioGRID) [PMID 36089195]; BRCC3 (BIND) [PMID 15669143]; BRD1 (BioGRID) [PMID 21880731, 27142060, 36089195]; BRD2 (BioGRID) [PMID 36089195]; BRD3 (BioGRID) [PMID 30554943, 36089195]; BRD4 (BioGRID) [PMID 27626385, 32416067, 36089195]; BRD7 (BioGRID) [PMID 27626385, 36089195]; BRD9 (BioGRID) [PMID 36089195]; BRIP1 (BioGRID) [PMID 36089195]; BRPF1 (BioGRID) [PMID 36089195]; BRWD1 (BioGRID) [PMID 36089195]; BRWD3 (BioGRID) [PMID 31753913]; BTAF1 (BioGRID) [PMID 36089195]; BTF3 (BioGRID) [PMID 33644029]; BUD31 (BioGRID) [PMID 36089195]; C1orf131 (BioGRID) [PMID 36089195]; C20orf141 (BIND) [PMID 15616580]; C5orf24 (BioGRID) [PMID 36089195]; C7orf50 (BioGRID) [PMID 36089195]; C9orf78 (BioGRID) [PMID 36089195]; CABIN1 (BioGRID) [PMID 21047901, 22195966, 27217568, 33961781, 36089195].
H3-3A interacts with CACNA2D1 (IntAct) [PMID 30021884]; CACNB3 (BIND) [PMID 15616580]; CACTIN (BioGRID) [PMID 36089195]; CAMK2A (IntAct/BioGRID) [PMID 31980649]; CAMKK1 (IntAct/BioGRID) [PMID 26496610]; CARM1 (BioGRID/HPRD) [PMID 11751582, 17403666]; CASZ1 (BioGRID) [PMID 36089195]; CBX1 (IntAct/BioGRID/HPRD) [PMID 17158748, 17403666, 27705803, 36089195]; CBX2 (IntAct/DIP/BioGRID) [PMID 18927235, 32395866, 36089195]; CBX3 (IntAct/BioGRID) [PMID 17403666, 22684280, 27705803, 36089195]; CBX4 (IntAct/DIP/BioGRID) [PMID 18927235, 26496610, 36089195]; CBX5 (IntAct/BioGRID/HPRD) [PMID 17158748, 17403666, 19834512, 24981860, 33961781, 36089195]; CBX6 (IntAct/DIP/BioGRID) [PMID 18927235]; CBX7 (IntAct/DIP/BioGRID) [PMID 18927235]; CBX8 (IntAct/DIP/BioGRID) [PMID 18927235, 36089195]; CCDC71 (BioGRID) [PMID 17403666, 34780483]; CCDC71L (BioGRID) [PMID 36089195]; CCNA2 (BIND) [PMID 15616580]; CCND2 (BIND) [PMID 15616580]; CCNF (BioGRID) [PMID 33729478]; CCNL1 (BioGRID) [PMID 36089195]; CCNT1 (BioGRID) [PMID 36089195]; CCR1 (BioGRID) [PMID 33961781]; CD81 (BioGRID) [PMID 23463506]; CDC27 (BioGRID) [PMID 36089195].
H3-3A interacts with CDCA2 (BioGRID) [PMID 36089195]; CDCA3 (BIND) [PMID 15616580]; CDCA5 (IntAct/BioGRID) [PMID 26496610]; CDCA8 (BioGRID) [PMID 36089195]; CDH1 (BIND) [PMID 15311210]; CDK11B (BioGRID) [PMID 36089195]; CDK4 (BIND) [PMID 15616580]; CDKN1A (BioGRID) [PMID 27626385]; CDKN1B (BIND) [PMID 15616580]; CDYL (BioGRID) [PMID 36089195]; CEBPB (BIND) [PMID 15616580]; CENPA (BioGRID) [PMID 15009096, 24530302]; CENPC (BioGRID) [PMID 36089195]; CENPE (BIND) [PMID 15616580]; CENPT (BioGRID) [PMID 36089195]; CENPV (BioGRID) [PMID 36089195]; CEP250 (BIND) [PMID 15616580]; CFDP1 (BioGRID) [PMID 36089195]; CHAF1A (IntAct/DIP/BioGRID) [PMID 23075851, 33961781, 36089195]; CHAF1B (IntAct/BioGRID) [PMID 27705803, 33961781, 36089195]; CHAMP1 (BioGRID) [PMID 36089195]; CHD1 (BioGRID/HPRD) [PMID 16728976, 36089195]; CHD1L (IntAct/DIP/BioGRID) [PMID 19666485, 36089195]; CHD2 (BioGRID) [PMID 36089195]; CHD3 (BioGRID) [PMID 36089195].
H3-3A interacts with CHD4 (IntAct/BioGRID) [PMID 17403666, 18485871, 35831314, 36089195]; CHD7 (BioGRID) [PMID 36089195]; CHD8 (BioGRID) [PMID 36089195]; CHD9 (BioGRID) [PMID 36089195]; CIC (BioGRID) [PMID 36089195]; CITED1 (BIND) [PMID 15669143]; CKAP5 (IntAct/BioGRID) [PMID 26496610]; CMAS (BioGRID) [PMID 36089195]; COPS2 (BioGRID) [PMID 35831314]; COPS5 (BioGRID) [PMID 35831314]; CORO1C (BioGRID) [PMID 22863883]; CPNE1 (BIND) [PMID 15616580]; CREBBP (BIND/HPRD) [PMID 15616580]; CSNK2A1 (BIND/BioGRID) [PMID 15616580, 36089195]; CSNK2A2 (BioGRID) [PMID 36089195]; CSNK2B (BioGRID) [PMID 36089195]; CTAG1B (BIND) [PMID 15669143]; CTBP1 (IntAct) [PMID 31041561]; CTDSPL2 (BioGRID) [PMID 36089195]; CTHRC1 (BioGRID) [PMID 36089195]; CUL3 (BioGRID) [PMID 35563538]; CUL4A (IntAct) [PMID 17041588]; CUX1 (BioGRID) [PMID 36089195]; CWC27 (BioGRID) [PMID 36089195]; CXCL10 (BIND) [PMID 15616580].
H3-3A interacts with CXCL8 (BIND) [PMID 15616580]; CYP24A1 (BIND) [PMID 15616580]; DAXX (IntAct/DIP/BioGRID) [PMID 20211137, 20504901, 20651253, 21047901, 23075851, 23142979 and 13 more]; DCAF1 (BioGRID) [PMID 27626385]; DCN (BIND) [PMID 15616580]; DCUN1D5 (BioGRID) [PMID 36089195]; DDB1 (IntAct/BioGRID) [PMID 17041588, 36089195]; DDX10 (BioGRID) [PMID 36089195]; DDX11 (BIND) [PMID 15616580]; DDX21 (HPRD) [PMID 17158748]; DDX23 (BioGRID) [PMID 34079125]; DDX3X (BIND) [PMID 15669143]; DDX41 (BioGRID) [PMID 36089195]; DDX55 (BioGRID) [PMID 36089195]; DEAF1 (BioGRID) [PMID 36089195]; DEK (BioGRID/HPRD) [PMID 17158748, 36089195]; DHCR7 (BioGRID) [PMID 36089195]; DHRS12 (BioGRID) [PMID 17403666]; DHX16 (BioGRID) [PMID 36089195]; DHX37 (BioGRID) [PMID 36089195]; DHX8 (BioGRID) [PMID 36089195]; DIDO1 (BioGRID) [PMID 36089195]; DKC1 (BIND) [PMID 15669143]; DLX6 (BioGRID) [PMID 36089195]; DMAP1 (BioGRID) [PMID 36089195].
H3-3A interacts with DNAJA1 (BioGRID) [PMID 35831314]; DNAJC11 (IntAct/BioGRID) [PMID 26496610]; DNAJC9 (BioGRID) [PMID 33961781, 36089195]; DNASE1L1 (BIND) [PMID 15669143]; DNMT1 (BioGRID) [PMID 36089195]; DNMT3A (IntAct/BioGRID) [PMID 19834512, 36089195]; DNMT3L (IntAct) [PMID 19834512]; DNTTIP1 (BioGRID) [PMID 36089195]; DNTTIP2 (BioGRID) [PMID 36089195]; DOT1L (BioGRID) [PMID 36089195]; DPF3 (BioGRID) [PMID 27402533]; DPY30 (IntAct/BioGRID) [PMID 19556245, 36089195]; DYNC2I1 (IntAct/BioGRID) [PMID 27173435]; DYNC2I2 (IntAct/BioGRID) [PMID 27173435]; E2F3 (BioGRID) [PMID 36089195]; EED (BioGRID) [PMID 36089195]; EEF1A2 (BioGRID) [PMID 33961781]; EHMT1 (BioGRID) [PMID 17403666, 33961781, 36089195]; EHMT2 (IntAct/BioGRID/HPRD) [PMID 16189514, 17403666, 33961781, 36089195]; EIF5 (BioGRID) [PMID 35831314]; EIF6 (BIND) [PMID 15616580]; ELF1 (BioGRID) [PMID 36089195]; ELF2 (BioGRID) [PMID 36089195]; ELK1 (BIND) [PMID 15669143]; ELK4 (IntAct/BioGRID) [PMID 31980649].
H3-3A interacts with ELOA (BioGRID) [PMID 36089195]; EMD (BIND/BioGRID) [PMID 15669143, 34079125]; EML4 (BioGRID) [PMID 35831314]; EMSY (BioGRID) [PMID 36089195]; ENO2 (BIND) [PMID 15616580]; EP300 (BIND/BioGRID) [PMID 15834423, 27626385, 28300060]; ERBB2 (BIND) [PMID 15311210]; ERC1 (BIND) [PMID 15616580]; ERCC6 (BioGRID) [PMID 36089195]; ERGIC3 (BIND) [PMID 15616580]; ERICH1 (BioGRID) [PMID 36089195]; ESR1 (BioGRID) [PMID 20348541]; ESS2 (BioGRID) [PMID 36089195]; EXOSC2 (BioGRID) [PMID 36089195]; EXOSC6 (BioGRID) [PMID 36089195]; EXOSC8 (BioGRID) [PMID 36089195]; EYA3 (BioGRID) [PMID 36089195]; EZH2 (IntAct/BioGRID) [PMID 24183680, 27705803, 36089195]; EZR (BioGRID) [PMID 34079125]; FAM3A (BIND) [PMID 15669143]; FAM50A (BioGRID) [PMID 36089195]; FANCD2 (BioGRID) [PMID 31180492]; FANCI (BioGRID) [PMID 36089195]; FBL (BioGRID) [PMID 17403666]; FBLIM1 (BioGRID) [PMID 33961781].
H3-3A interacts with FBXO38 (BioGRID) [PMID 36089195]; FBXO7 (BioGRID) [PMID 27503909]; FBXO8 (BIND) [PMID 15616580]; FEN1 (BioGRID) [PMID 36089195]; FGF2 (BIND/BioGRID) [PMID 15616580, 22539306]; FGFR1 (BioGRID) [PMID 22539306]; FH (IntAct/DIP/BioGRID) [PMID 26237645]; FHIP1B (IntAct) [PMID 34882091]; FLI1 (BioGRID) [PMID 36089195]; FLNA (BIND) [PMID 15669143]; FNBP1 (BioGRID) [PMID 35831314]; FOLR1 (BioGRID) [PMID 34185411]; FOXC1 (BioGRID) [PMID 36089195]; FOXJ3 (BioGRID) [PMID 36089195]; FOXK1 (BioGRID) [PMID 36089195]; FOXK2 (BioGRID) [PMID 36089195]; FRG1 (BioGRID) [PMID 36089195]; FUS (BioGRID) [PMID 25192599]; G6PD (BIND) [PMID 15669143]; GABPA (BioGRID) [PMID 36089195]; GAPDH (BIND) [PMID 15616580]; GATA4 (BioGRID) [PMID 36089195]; GATAD1 (BioGRID) [PMID 36089195]; GATAD2A (BioGRID) [PMID 36089195]; GATAD2B (BioGRID) [PMID 36089195].
H3-3A interacts with GCG (BioGRID) [PMID 30713523]; GDI1 (BIND) [PMID 15669143]; GINS3 (BioGRID) [PMID 33961781]; GINS4 (BioGRID) [PMID 33961781]; GJB1 (BIND) [PMID 15616580]; GLYR1 (BioGRID) [PMID 36089195]; GNL2 (BioGRID) [PMID 36089195]; GNL3 (BioGRID) [PMID 36089195]; GPATCH11 (BioGRID) [PMID 36089195]; GPATCH8 (BioGRID) [PMID 36089195]; GPKOW (BioGRID) [PMID 36089195]; GPS1 (BioGRID) [PMID 35831314]; GRIA3 (BIND) [PMID 15669143]; GSG1 (BIND) [PMID 15616580]; GSK3B (IntAct/BioGRID) [PMID 30824926]; GTF2E1 (BioGRID) [PMID 36089195]; GTF2F2 (BioGRID) [PMID 36089195]; GTF2I (BioGRID) [PMID 36089195]; GTF3C1 (BioGRID) [PMID 36089195]; GTF3C2 (BioGRID) [PMID 36089195]; GTF3C3 (BioGRID) [PMID 36089195]; GTF3C4 (BioGRID) [PMID 36089195]; GTF3C5 (BioGRID) [PMID 36089195]; H1-1 (HPRD) [PMID 17158748]; H1-2 (HPRD) [PMID 17158748].
H3-3A interacts with H1-5 (BioGRID) [PMID 17403666]; H1-6 (BioGRID) [PMID 33961781]; H2AC11 (BioGRID) [PMID 33961781]; H2AC12 (DIP) [PMID 26237645]; H2AC13 (BioGRID) [PMID 33961781]; H2AC15 (BioGRID) [PMID 33961781]; H2AC16 (BioGRID) [PMID 33961781]; H2AC17 (BioGRID) [PMID 33961781]; H2AC18 (DIP) [PMID 19666485]; H2AC19 (DIP) [PMID 19666485]; H2AC21 (BioGRID) [PMID 33961781]; H2AC25 (DIP) [PMID 19666485]; H2AC4 (IntAct/BioGRID) [PMID 27248496, 30021884, 30287617, 30733384]; H2AC8 (IntAct/BioGRID) [PMID 27248496, 30021884, 30287617, 30733384]; H2AX (DIP/BioGRID/HPRD) [PMID 17158748, 19666485, 24981860, 29937341]; H2AZ1 (DIP) [PMID 19666485, 26237645]; H2BC10 (DIP/HPRD) [PMID 17158748, 26237645]; H2BC11 (IntAct/BioGRID) [PMID 24981860, 30287617, 30733384]; H2BC12 (DIP) [PMID 19666485]; H2BC21 (BioGRID) [PMID 17403666, 34786730]; H2BC3 (DIP/BioGRID) [PMID 19666485, 26237645, 27248496]; H2BC4 (DIP/HPRD) [PMID 17158748, 26237645]; H2BC6 (DIP/HPRD) [PMID 17158748, 26237645]; H2BC7 (DIP/HPRD) [PMID 17158748, 26237645]; H2BC8 (DIP/HPRD) [PMID 17158748, 26237645].
H3-3A interacts with H3-7 (BioGRID) [PMID 33961781]; H3C1 (BioGRID) [PMID 29568061]; H3C10 (BioGRID) [PMID 29568061]; H3C11 (BioGRID) [PMID 29568061]; H3C12 (BioGRID) [PMID 29568061]; H3C13 (IntAct/BioGRID) [PMID 24981860, 30021884, 35831314]; H3C14 (IntAct/BioGRID) [PMID 24981860, 30021884, 35831314]; H3C15 (IntAct/BioGRID) [PMID 24981860, 30021884, 35831314]; H3C2 (BioGRID) [PMID 29568061]; H3C3 (BioGRID) [PMID 29568061]; H3C4 (BioGRID) [PMID 29568061]; H3C6 (BioGRID) [PMID 29568061]; H3C7 (BioGRID) [PMID 29568061]; H3C8 (BioGRID) [PMID 29568061]; H4C1 (IntAct/DIP/BioGRID) [PMID 14718166, 21596426, 21724829, 23075851, 23142979, 24183680 and 8 more]; H4C11 (IntAct/DIP/BioGRID) [PMID 14718166, 21596426, 21724829, 23075851, 23142979, 24183680 and 8 more]; H4C12 (IntAct/DIP/BioGRID) [PMID 14718166, 21596426, 21724829, 23075851, 23142979, 24183680 and 8 more]; H4C13 (IntAct/DIP/BioGRID) [PMID 14718166, 21596426, 21724829, 23075851, 23142979, 24183680 and 8 more]; H4C14 (IntAct/DIP/BioGRID) [PMID 14718166, 21596426, 21724829, 23075851, 23142979, 24183680 and 8 more]; H4C15 (IntAct/DIP/BioGRID) [PMID 14718166, 21596426, 21724829, 23075851, 23142979, 24183680 and 8 more]; H4C16 (IntAct/DIP/BioGRID) [PMID 14718166, 21596426, 21724829, 23075851, 23142979, 24183680 and 8 more]; H4C2 (IntAct/DIP/BioGRID) [PMID 14718166, 21596426, 21724829, 23075851, 23142979, 24183680 and 8 more]; H4C3 (IntAct/DIP/BioGRID) [PMID 14718166, 21596426, 21724829, 23075851, 23142979, 24183680 and 8 more]; H4C4 (IntAct/DIP/BioGRID) [PMID 14718166, 21596426, 21724829, 23075851, 23142979, 24183680 and 8 more]; H4C5 (IntAct/DIP/BioGRID) [PMID 14718166, 21596426, 21724829, 23075851, 23142979, 24183680 and 8 more].
H3-3A interacts with H4C6 (IntAct/DIP/BioGRID) [PMID 14718166, 21596426, 21724829, 23075851, 23142979, 24183680 and 8 more]; H4C8 (IntAct/DIP/BioGRID) [PMID 14718166, 21596426, 21724829, 23075851, 23142979, 24183680 and 8 more]; H4C9 (IntAct/DIP/BioGRID) [PMID 14718166, 21596426, 21724829, 23075851, 23142979, 24183680 and 8 more]; HADHB (BioGRID) [PMID 35831314]; HAT1 (BioGRID) [PMID 14718166, 20504901, 24981860, 35831314]; HCFC1 (BioGRID) [PMID 36089195]; HDAC1 (IntAct/BioGRID/HPRD) [PMID 17158748, 18485871, 26496610, 35831314, 36089195]; HDAC2 (IntAct/BioGRID) [PMID 18485871, 36089195]; HDAC3 (HPRD) [PMID 16917504]; HDAC5 (BioGRID) [PMID 17403666]; HDAC7 (BIND) [PMID 15616580]; HDAC9 (BioGRID) [PMID 17403666]; HDGF (BioGRID) [PMID 36089195]; HDGFL2 (BioGRID) [PMID 36089195]; HDGFL3 (BioGRID) [PMID 36089195]; HELLS (BioGRID) [PMID 36089195]; HERC2 (BioGRID) [PMID 29511261, 36089195]; HIRA (IntAct/BioGRID/HPRD) [PMID 9731536, 14718166, 19410545, 20211137, 21047901, 22195966 and 4 more]; HIRIP3 (BioGRID) [PMID 36089195]; HIVEP1 (BioGRID) [PMID 36089195]; HLTF (BioGRID) [PMID 36089195]; HMG20A (BioGRID) [PMID 36089195]; HMGB1 (IntAct/BioGRID) [PMID 17403666, 29721183]; HMGB2 (IntAct/BioGRID) [PMID 29721183]; HMGB3 (BIND/BioGRID) [PMID 15669143, 36089195].
H3-3A interacts with HMGN5 (BioGRID) [PMID 36089195]; HMGXB4 (BioGRID) [PMID 36089195]; HNRNPA1 (BioGRID) [PMID 25324306]; HNRNPC (BioGRID) [PMID 35831314]; HNRNPK (BioGRID) [PMID 17403666]; HOMEZ (BioGRID) [PMID 36089195]; HOXA10 (BioGRID) [PMID 36089195]; HOXB9 (BioGRID) [PMID 36089195]; HOXC10 (BIND) [PMID 15616580]; HOXC8 (BIND) [PMID 15616580]; HOXD13 (BioGRID) [PMID 36089195]; HP1BP3 (BioGRID) [PMID 36089195]; HPF1 (BioGRID) [PMID 28190768]; HSPA6 (HPRD) [PMID 17158748]; ICAM1 (BioGRID) [PMID 23463506]; IDH3B (BIND) [PMID 15616580]; IGFBP6 (BIND) [PMID 15616580]; IGSF8 (BioGRID) [PMID 23463506]; IKBKG (BIND) [PMID 15669143]; ILKAP (BioGRID) [PMID 36089195]; INCENP (BioGRID) [PMID 36089195]; ING2 (IntAct) [PMID 20953165]; ING4 (IntAct) [PMID 20953165]; ING5 (BioGRID) [PMID 36089195]; INO80 (BioGRID) [PMID 36089195].
H3-3A interacts with INTS1 (BioGRID) [PMID 36089195]; INTS12 (BioGRID) [PMID 36089195]; IPO4 (BioGRID) [PMID 14718166, 33961781, 35831314]; IPO5 (BioGRID) [PMID 36089195]; IPO8 (BIND) [PMID 15616580]; IRAK1 (BIND) [PMID 15669143]; ITGA4 (BioGRID) [PMID 22623428]; IWS1 (BioGRID) [PMID 33961781, 36089195]; JMJD1C (BioGRID) [PMID 36089195]; JPH2 (BIND) [PMID 15616580]; KAT2A (BioGRID) [PMID 28300060]; KAT2B (BIND/BioGRID/HPRD) [PMID 15616580, 20651253, 28300060]; KAT5 (BioGRID/HPRD) [PMID 10096020, 10966108]; KAT6A (BioGRID) [PMID 36089195]; KAT7 (BioGRID) [PMID 36089195]; KAT8 (BioGRID) [PMID 36089195]; KDELR1 (BioGRID) [PMID 36089195]; KDM1A (BIND/BioGRID) [PMID 16079795, 36089195]; KDM1B (BioGRID) [PMID 36089195]; KDM2A (BioGRID) [PMID 36089195]; KDM2B (BioGRID) [PMID 36089195]; KDM3A (BioGRID) [PMID 36089195]; KDM3B (BioGRID) [PMID 36089195]; KDM4A (BioGRID) [PMID 21931800, 36089195]; KDM4B (BioGRID) [PMID 36089195].
H3-3A interacts with KDM4C (BioGRID) [PMID 17403666]; KDM5A (BioGRID) [PMID 36089195]; KIAA1143 (BioGRID) [PMID 36089195]; KIF11 (IntAct/BioGRID) [PMID 26496610]; KIF18B (BioGRID) [PMID 36089195]; KIF20B (BioGRID) [PMID 36089195]; KIF22 (BioGRID) [PMID 36089195]; KIF23 (BioGRID) [PMID 36089195]; KIF3A (IntAct/BioGRID) [PMID 28514442, 33961781]; KIF4A (BioGRID) [PMID 36089195]; KIFC1 (BioGRID) [PMID 36089195]; KMT2A (IntAct/BioGRID) [PMID 17166833, 19556245, 36089195]; KMT2B (BioGRID) [PMID 36089195]; KMT2C (BioGRID) [PMID 17403666]; KMT5A (BioGRID) [PMID 36089195]; KNOP1 (BioGRID) [PMID 36089195]; KPNA1 (BioGRID) [PMID 36089195]; KPNA3 (BioGRID) [PMID 35831314]; KPNA4 (BioGRID) [PMID 20504901]; KPNA5 (IntAct) [PMID 22810585]; KRT17 (BioGRID) [PMID 29859926]; KRT6B (BIND) [PMID 15616580]; KRT8 (BIND) [PMID 15616580]; L3MBTL2 (BioGRID) [PMID 36089195]; LACC1 (IntAct/BioGRID) [PMID 26186194, 28514442, 33961781].
H3-3A interacts with LAS1L (BIND) [PMID 15669143]; LCORL (BioGRID) [PMID 36089195]; LIG3 (BioGRID) [PMID 36089195]; LILRA3 (HPRD) [PMID 17158748]; LIN28A (IntAct) [PMID 34816099]; LIN54 (BioGRID) [PMID 36089195]; LIN9 (BioGRID) [PMID 36089195]; LOXL2 (BioGRID) [PMID 31409639]; LRBA (BIND) [PMID 15616580]; LRIF1 (BioGRID) [PMID 36089195]; LRPPRC (BioGRID) [PMID 35831314]; LRRC41 (BioGRID) [PMID 36089195]; LRRFIP1 (BioGRID) [PMID 35831314]; LRRK2 (IntAct/BioGRID) [PMID 20876399, 31046837]; LRWD1 (BioGRID) [PMID 36089195]; LYAR (BioGRID) [PMID 36089195]; MACROH2A1 (BioGRID/HPRD) [PMID 17158748, 23319141, 24981860, 33961781]; MACROH2A2 (BioGRID) [PMID 33961781]; MAGEA12 (BIND) [PMID 15669143]; MAGEC2 (BIND) [PMID 15669143]; MAPK9 (HPRD) [PMID 11278789]; MAPT (IntAct) [PMID 26269332, 35063084]; MARS1 (BIND) [PMID 15616580]; MASTL (BioGRID) [PMID 36089195]; MAX (BioGRID) [PMID 36089195].